# Leigh Syndrome Due To Mitochondrial Complex I Deficiency

Organism: Rattus norvegicus
Source: Rat Genome Database disease ontology annotations
Evidence codes: ISO sequence orthology

Genes annotated directly (3):
- mt-Nd2 (NADH dehydrogenase 2, mitochondrial): ISO from ClinVar PMID:16996290
- mt-Nd5 (NADH dehydrogenase 5, mitochondrial): ISO from ClinVar PMID:11938446
- mt-Nd6 (NADH dehydrogenase 6, mitochondrial): ISO from ClinVar PMID:14520668

Identifier: DOID:9007525
Synonyms: Atpase Deficiency, Nuclear-Encoded
Parent terms: is a Leigh disease
